# PD227995

Organism: Homo sapiens
Source: Probes & Drugs

Targets (4):
- HTR1A (5-hydroxytryptamine receptor 1A): cellular pActivity 4.7
- HTR2A (5-hydroxytryptamine receptor 2A): cellular pActivity 5.28
- HTR6 (5-hydroxytryptamine receptor 6): cellular pActivity 5.53
- HTR7 (5-hydroxytryptamine receptor 7): cellular pActivity 4.88
